Organism: Caenorhabditis elegans
Source: WormEnrichr library Coexpression Predicted GO Biological Process 2018
Set type: genes predicted for the term from their co-expression with genes already linked to it

Genes (200):
abt-1, abt-5, acdh-8, acl-13, alg-3, alg-4, anp-1, ant-1.3, ant-1.4, aqp-3, B0207.7, B0218.5, B0524.2, C02G6.2, C03C10.2, C05C12.1, C06A8.6, C08F8.6, C09D4.3, C10G11.8, C14A4.13, C14C10.1, C18H7.4, C25A8.5, C27A7.5,
C27D6.11, C27D8.1, C28A5.6, C28F5.4, C33F10.12, C34B2.3, C35E7.10, C49C8.1, C50F4.10, C55B7.10, C55C3.4, C56A3.8, C56G2.5, catp-4, cbs-2, cdc-25.4, clp-3, clp-6, cnnm-4, cnnm-5, cpb-1, cpb-2, cyc-2.2, cyn-2, cysl-4,
D2024.1, D2045.5, dhhc-12, elo-7, elo-8, F17E9.3, F21F3.2, F22B3.8, F23C8.7, F23C8.8, F25F2.1, F26A1.3, F26A1.4, F26E4.5, F32B4.2, F33D11.7, F35C11.3, F36H12.9, F37A4.5, F38E1.3, F41G3.5, F53C3.1, F56F4.3, F57B9.8, F59A3.8,
F59A6.4, fer-1, fis-1, fog-3, frk-1, gcy-12, gcy-2, glna-3, glo-4, gskl-2, gsp-3, gsp-4, H05L14.1, hcp-2, hecw-1, his-70, K06H7.8, K07A3.3, K09B11.5, K09E4.1, K11C4.1, kin-14, kin-21, kin-24, kin-26,
kin-35, kin-5, kmo-2, M05D6.1, M7.7, marc-1, marc-2, mctp-1, mib-1, mps-3, msp-38, msp-77, nape-2, ncr-2, nkb-2, pck-3, R05H5.4, R10D12.10, R11E3.1, R13H9.6, rnh-1.1, rpn-6.2, scrm-5, scrm-6, scrm-7,
scrm-8, snf-10, snf-2, snf-5, snf-7, snf-9, spe-10, spe-12, spe-15, spe-17, spe-19, spe-21, spe-4, spe-41, spe-5, spe-55, spe-6, spe-8, sulp-6, T05A7.6, T05C12.1, T05F1.8, T06C10.3, T09B4.7, T11F8.4,
T15B12.2, T19D12.5, T21G5.1, T25B9.4, T25B9.5, tag-191, tag-314, tag-329, tag-344, ttbk-2.1, ttbk-2.2, ttbk-8.1, ttbk-8.2, twk-37, uggt-2, W01B6.5, W02B12.12, W03A5.1, W03G9.5, W06F12.3, wht-4, wht-5, wht-6, wht-8, Y106G6D.4,
Y106G6E.1, Y116A8C.24, Y38H8A.4, Y39G8C.2, Y43C5B.2, Y47G6A.13, Y52D5A.2, Y65B4A.9, Y69E1A.3, Y69F12A.1, Y71F9AL.2, Y71G12B.27, Y92H12A.2, ZC581.2, ZC581.7, ZK1251.3, ZK354.2, ZK354.6, ZK507.1, ZK507.3, ZK596.2, ZK622.1, ZK666.8, ZK945.8, ZK970.8

Gene list: peptidyl-serine modification (GO:0018209)
